protein autoubiquitination
Arabidopsis thaliana, Gene Ontology annotations

The ubiquitination by a protein of one or more of its own amino acid residues, or residues on an identical protein. Ubiquitination occurs on the lysine residue by formation of an isopeptide crosslink.

Identifier: GO:0051865
Synonyms: protein auto-ubiquitination; protein auto-ubiquitinylation; protein autoubiquitinylation; protein self-ubiquitination; protein self-ubiquitinylation
Parent terms: is a protein ubiquitination
Aspect: biological process
Evidence codes: IBA biological aspect of ancestor; IDA direct assay; IEA electronic annotation; ISS sequence or structural similarity

Genes annotated directly (19):
- AT3G19910 (RING/U-box superfamily protein): involved in, ISS
- PUB24 (E3 ubiquitin-protein ligase PUB24-like protein): acts upstream of or within, IDA PMID:18771922
- BB (RING/U-box superfamily protein): acts upstream of or within, IDA PMID:16461280
- AT3G26750 (HECT-like ubiquitin-conjugating enzyme (E2)-binding protein): involved in, IBA
- DRIP2 (DREB2A-interacting protein 2): involved in, IDA PMID:18552202; IEA
- RDUF1 (zinc finger (C3HC4-type RING finger) family protein): acts upstream of or within, IDA PMID:22405823
- SAP5 (A20/AN1-like zinc finger family protein): acts upstream of or within, IDA PMID:21293909
- AT3G58030 (RING/U-box superfamily protein): acts upstream of or within, IDA PMID:30082764
- RING1 (RING/U-box superfamily protein): involved in, IDA PMID:18643987
- DRIP1 (DREB2A-interacting protein 1): involved in, IDA PMID:18552202; IEA
- XBAT32 (uncharacterized protein): involved in, IDA PMID:15584963
- PUB22 (plant U-box 22): acts upstream of or within, IDA PMID:18771922 | involved in, IEA
- RDUF2 (zinc finger (C3HC4-type RING finger) family protein): acts upstream of or within, IDA PMID:22405823
- RHA3A (RING-H2 finger A3A): involved in, IDA
- AT1G26800 (RING/U-box superfamily protein): involved in, IDA PMID:29087340
- AT1G23030 (ARM repeat superfamily protein): acts upstream of or within, IDA PMID:26163577
- AT1G71020 (ARM repeat superfamily protein): acts upstream of or within, IDA PMID:26163577
- AT5G10650 (RING/U-box superfamily protein): acts upstream of or within, IDA PMID:30573672
- PUB23 (plant U-box 23): acts upstream of or within, IDA PMID:18771922 | involved in, IEA
